hydroxyacylglutathione hydrolase activity
Escherichia coli K-12, Gene Ontology annotations

Catalysis of the reaction: an S-(2-hydroxyacyl)glutathione + H2O = a 2-hydroxy carboxylate + glutathione + H+.

Identifier: GO:0004416
Parent terms: is a thiolester hydrolase activity
Aspect: molecular function
Evidence codes: EXP inferred from experiment; IBA biological aspect of ancestor; IDA direct assay; IEA electronic annotation

Genes annotated directly (3):
- gloB (hydroxyacylglutathione hydrolase GloB): enables, IDA PMID:17196158; EXP PMID:25670698; IEA; IBA
- gloC (hydroxyacylglutathione hydrolase GloC): enables, IDA PMID:25670698; IEA; IBA
- yeiG (S-formylglutathione hydrolase/S-lactoylglutathione hydrolase): enables, IDA PMID:16567800
